primary ciliary dyskinesia 34
Xenopus tropicalis, Alliance of Genome Resources disease annotations

A primary ciliary dyskinesia that is characterized by autosomal recessive inheritance with childhood onset of recurrent sinopulmonary infections and male infertility and has material basis in homozygous mutation in the DNAJB13 gene on chromosome 11q13.

Identifier: DOID:0110610
Synonyms: CILD34; CILIARY DYSKINESIA, PRIMARY, 34, WITHOUT SITUS INVERSUS
Parent terms: is a primary ciliary dyskinesia
Evidence codes: IEA electronic annotation

Associated genes (1):
- dnajb13 (DnaJ heat shock protein family (Hsp40) member B13): implicated via orthology, IEA based on DNAJB13 (Hsa)
